oligoasthenoteratozoospermia
Rattus norvegicus, Alliance of Genome Resources disease annotations

A form of male infertility that is characterized by a combination of low number or oligozoospermia, poor motility or asthenozoospermia, and abnormal shape or teratozoospermia of sperms. OAT is the most common cause of male subfertility.

Identifier: DOID:0070311
Synonyms: OAT; oligoasthenoteratospermia; oligoasthenoteratozoospermias
Parent terms: is a oligospermia; is a Asthenozoospermia; is a Teratozoospermia
Evidence codes: IEA electronic annotation

Associated genes (10):
- Mlx (MAX dimerization protein MLX): implicated via orthology, IEA based on Mlx (Mmu)
- Spata20 (spermatogenesis associated 20): implicated via orthology, IEA based on Spata20 (Mmu)
- Cfap70 (cilia and flagella associated protein 70): implicated via orthology, IEA based on Cfap70 (Mmu)
- Ccdc157 (coiled-coil domain containing 157): implicated via orthology, IEA based on Ccdc157 (Mmu)
- Cfap61 (cilia and flagella associated protein 61): implicated via orthology, IEA based on Cfap61 (Mmu)
- Agfg1-ps1 (ArfGAP with FG repeats 1, pseudogene 1): implicated via orthology, IEA based on Agfg1 (Mmu)
- Agfg1 (ArfGAP with FG repeats 1): implicated via orthology, IEA based on Agfg1 (Mmu)
- Ppp4c (protein phosphatase 4, catalytic subunit): implicated via orthology, IEA based on Ppp4c (Mmu)
- Poc1b (POC1 centriolar protein B): implicated via orthology, IEA based on Poc1b (Mmu)
- Cfap58 (cilia and flagella associated protein 58): implicated via orthology, IEA based on Cfap58 (Mmu)
